Myotis lucifugus: curated Gene Ontology annotations (part 2 of 3)
Source: UniProt-GOA
Evidence codes: ISS sequence or structural similarity

SMAD protein signal transduction (biological process, GO:0060395)
- MAGI2: involved in, ISS

T cell chemotaxis (biological process, GO:0010818)
- LOC102437330: involved in, ISS

absorption of visible light (biological process, GO:0016038)
- RHO (Rhodopsin): involved in, ISS

actin crosslink formation (biological process, GO:0051764)
- LOC102441540: involved in, ISS

actin filament bundle assembly (biological process, GO:0051017)
- AIF1: involved in, ISS
- LOC102441540: involved in, ISS

actin filament polymerization (biological process, GO:0030041)
- AIF1: involved in, ISS

activation of plasma proteins involved in acute inflammatory response (biological process, GO:0002541)
- F3: involved in, ISS

activation of protein kinase B activity (biological process, GO:0032148)
- GAS6: involved in, ISS

activin receptor signaling pathway (biological process, GO:0032924)
- TGFBR1: involved in, ISS

amyloid-beta metabolic process (biological process, GO:0050435)
- MME: involved in, ISS

androgen biosynthetic process (biological process, GO:0006702)
- MED1: involved in, ISS

angiogenesis (biological process, GO:0001525)
- VEGFA: involved in, ISS
- MED1: involved in, ISS

apoptotic cell clearance (biological process, GO:0043277)
- TYRO3: involved in, ISS
- GAS6: involved in, ISS

apoptotic process (biological process, GO:0006915)
- CASP8: involved in, ISS

astrocyte cell migration (biological process, GO:0043615)
- LOC102437330: involved in, ISS

axon guidance (biological process, GO:0007411)
- PTPRO: involved in, ISS

basement membrane disassembly (biological process, GO:0034769)
- HPN: involved in, ISS

bone development (biological process, GO:0060348)
- SULF1: involved in, ISS

bone mineralization (biological process, GO:0030282)
- CLEC3B: involved in, ISS

calcineurin-mediated signaling (biological process, GO:0097720)
- PPP3CB: involved in, ISS

calcium ion transport (biological process, GO:0006816)
- LOC102437330: involved in, ISS

calcium-mediated signaling (biological process, GO:0019722)
- LOC102437330: involved in, ISS

cardiac epithelial to mesenchymal transition (biological process, GO:0060317)
- TGFB2: involved in, ISS
- TGFBR1: involved in, ISS

cardiac muscle cell proliferation (biological process, GO:0060038)
- TGFB2: involved in, ISS

cardiac muscle thin filament assembly (biological process, GO:0071691)
- NEBL: involved in, ISS

cardioblast differentiation (biological process, GO:0010002)
- TGFB2: involved in, ISS

cartilage condensation (biological process, GO:0001502)
- SULF1: involved in, ISS

cartilage development (biological process, GO:0051216)
- SULF1: involved in, ISS
- HYAL1: involved in, ISS
- HYAL2: involved in, ISS

cell activation (biological process, GO:0001775)
- LOC102437330: involved in, ISS

cell adhesion (biological process, GO:0007155)
- IBSP: involved in, ISS
- SULF1: involved in, ISS

cell migration (biological process, GO:0016477)
- TGFB2: involved in, ISS

cell migration involved in sprouting angiogenesis (biological process, GO:0002042)
- VEGFA: involved in, ISS

cell morphogenesis (biological process, GO:0000902)
- TGFB2: involved in, ISS
- PTPRO: involved in, ISS
- MED1: involved in, ISS

cell-cell junction assembly (biological process, GO:0007043)
- FLCN: involved in, ISS
- PKP4: involved in, ISS

cell-cell junction organization (biological process, GO:0045216)
- TGFB2: involved in, ISS
- TGFB3: involved in, ISS
- TGFB1: involved in, ISS

cell-cell signaling (biological process, GO:0007267)
- LOC102437330: involved in, ISS

cellular response to UV-A (biological process, GO:0071492)
- MME: involved in, ISS

cellular response to UV-B (biological process, GO:0071493)
- HYAL1: involved in, ISS
- MME: involved in, ISS
- HYAL2: involved in, ISS

cellular response to cytokine stimulus (biological process, GO:0071345)
- LOC102441540: involved in, ISS
- MME: involved in, ISS

cellular response to epidermal growth factor stimulus (biological process, GO:0071364)
- MED1: involved in, ISS

cellular response to fibroblast growth factor stimulus (biological process, GO:0044344)
- HYAL2: involved in, ISS

cellular response to glucose stimulus (biological process, GO:0071333)
- GAS6: involved in, ISS

cellular response to growth factor stimulus (biological process, GO:0071363)
- IBSP: involved in, ISS

cellular response to hypoxia (biological process, GO:0071456)
- VEGFA: involved in, ISS
- PTGIS: involved in, ISS

cellular response to interferon-alpha (biological process, GO:0035457)
- GAS6: involved in, ISS

cellular response to interleukin-1 (biological process, GO:0071347)
- PTGIS: involved in, ISS
- HYAL1: involved in, ISS
- HYAL2: involved in, ISS

cellular response to interleukin-6 (biological process, GO:0071354)
- PTGIS: involved in, ISS
- ST3GAL6: involved in, ISS

cellular response to oxidative stress (biological process, GO:0034599)
- PPARGC1A: involved in, ISS

cellular response to pH (biological process, GO:0071467)
- HYAL1: involved in, ISS

cellular response to platelet-derived growth factor stimulus (biological process, GO:0036120)
- HYAL1: involved in, ISS

cellular response to starvation (biological process, GO:0009267)
- GAS2L1: involved in, ISS

cellular response to transforming growth factor beta stimulus (biological process, GO:0071560)
- TGFB1: involved in, ISS
- HYAL2: involved in, ISS

cellular response to tumor necrosis factor (biological process, GO:0071356)
- LOC102417491: involved in, ISS

cellular response to type II interferon (biological process, GO:0071346)
- AIF1: involved in, ISS

cellular response to vitamin K (biological process, GO:0071307)
- GAS6: involved in, ISS

cellular response to xenobiotic stimulus (biological process, GO:0071466)
- PPM1F: involved in, ISS
- GAS6: involved in, ISS

chemotaxis (biological process, GO:0006935)
- LOC102437330: involved in, ISS

chondrocyte development (biological process, GO:0002063)
- SULF1: involved in, ISS
- BMPR1B (Serine/threonine-protein kinase receptor): involved in, ISS

chondrocyte differentiation (biological process, GO:0002062)
- TGFB1: involved in, ISS

cochlea morphogenesis (biological process, GO:0090103)
- HPN: involved in, ISS

collagen fibril organization (biological process, GO:0030199)
- TGFB2: involved in, ISS

creatinine metabolic process (biological process, GO:0046449)
- MME: involved in, ISS

cytoskeleton organization (biological process, GO:0007010)
- LOC102437330: involved in, ISS

defense response to Gram-negative bacterium (biological process, GO:0050829)
- HMGB2: involved in, ISS

defense response to Gram-positive bacterium (biological process, GO:0050830)
- HMGB2: involved in, ISS

detection of hypoxia (biological process, GO:0070483)
- TGFB3: involved in, ISS

detection of mechanical stimulus involved in sensory perception of sound (biological process, GO:0050910)
- HPN: involved in, ISS

determination of digestive tract left/right asymmetry (biological process, GO:0071907)
- MEGF8: involved in, ISS

determination of heart left/right asymmetry (biological process, GO:0061371)
- MEGF8: involved in, ISS

embryonic digestive tract development (biological process, GO:0048566)
- TGFB2: involved in, ISS

embryonic heart tube left/right pattern formation (biological process, GO:0060971)
- MEGF8: involved in, ISS

embryonic heart tube morphogenesis (biological process, GO:0003143)
- MEGF8: involved in, ISS

embryonic limb morphogenesis (biological process, GO:0030326)
- MEGF8: involved in, ISS

embryonic skeletal system development (biological process, GO:0048706)
- SULF1: involved in, ISS

embryonic skeletal system morphogenesis (biological process, GO:0048704)
- MEGF8: involved in, ISS

endochondral bone morphogenesis (biological process, GO:0060350)
- BMPR1B: involved in, ISS
- BMPR2 (Bone morphogenetic protein receptor type-2): involved in, ISS

endothelial cell activation (biological process, GO:0042118)
- TGFBR1: involved in, ISS

endothelial cell chemotaxis (biological process, GO:0035767)
- VEGFA: involved in, ISS

energy homeostasis (biological process, GO:0097009)
- FLCN: involved in, ISS
- PPARGC1A: involved in, ISS

eosinophil chemotaxis (biological process, GO:0048245)
- LOC102437330: involved in, ISS

eosinophil degranulation (biological process, GO:0043308)
- LOC102437330: involved in, ISS

epithelial cell differentiation (biological process, GO:0030855)
- TGFB2: acts upstream of, ISS

epithelial to mesenchymal transition (biological process, GO:0001837)
- TGFB2: involved in, ISS
- BMP2: involved in, ISS

erythrocyte development (biological process, GO:0048821)
- MED1: involved in, ISS

esophagus smooth muscle contraction (biological process, GO:0014846)
- SULF1: involved in, ISS

execution phase of apoptosis (biological process, GO:0097194)
- CASP8: involved in, ISS

exocytosis (biological process, GO:0006887)
- LOC102437330: involved in, ISS

extracellular matrix assembly (biological process, GO:0085029)
- GAS6: involved in, ISS
- TGFB1: involved in, ISS

extracellular matrix organization (biological process, GO:0030198)
- IBSP: involved in, ISS

extrinsic apoptotic signaling pathway (biological process, GO:0097191)
- TGFB2: involved in, ISS
- MLLT11 (Protein AF1q): involved in, ISS
- TGFB1: involved in, ISS

eye development (biological process, GO:0001654)
- TGFB2: involved in, ISS

face morphogenesis (biological process, GO:0060325)
- TGFB3: involved in, ISS

fasciculation of sensory neuron axon (biological process, GO:0097155)
- MEGF8: involved in, ISS (occurs in ophthalmic vein)

forebrain cell migration (biological process, GO:0021885)
- TYRO3: involved in, ISS

fusion of virus membrane with host plasma membrane (biological process, GO:0019064)
- GAS6: involved in, ISS in interaction with taxon 10245

glial cell migration (biological process, GO:0008347)
- TGFB2: involved in, ISS

glial cell-derived neurotrophic factor receptor signaling pathway (biological process, GO:0035860)
- SULF1: involved in, ISS

glomerulus development (biological process, GO:0032835)
- PTPRO: involved in, ISS

glucose metabolic process (biological process, GO:0006006)
- APOD: involved in, ISS

glycoprotein biosynthetic process (biological process, GO:0009101)
- ST3GAL6: involved in, ISS

glycosaminoglycan catabolic process (biological process, GO:0006027)
- HYAL2: involved in, ISS

granulocyte chemotaxis (biological process, GO:0071621)
- LOC102437330: involved in, ISS

hair follicle development (biological process, GO:0001942)
- TGFB2: involved in, ISS

heart development (biological process, GO:0007507)
- TGFB2: involved in, ISS
- BMP2: involved in, ISS
- TGFBR1: involved in, ISS

heart induction (biological process, GO:0003129)
- BMP2: involved in, ISS

heart morphogenesis (biological process, GO:0003007)
- TGFB2: involved in, ISS

hematopoietic progenitor cell differentiation (biological process, GO:0002244)
- TGFB1: involved in, ISS

hematopoietic stem cell migration to bone marrow (biological process, GO:0097241)
- GAS6: involved in, ISS

hemopoiesis (biological process, GO:0030097)
- FLCN: involved in, ISS

heparan sulfate proteoglycan metabolic process (biological process, GO:0030201)
- SULF1: involved in, ISS

homeostasis of number of cells within a tissue (biological process, GO:0048873)
- F2R: involved in, ISS

host-mediated activation of viral transcription (biological process, GO:0043923)
- HPN: involved in, ISS in interaction with taxon 10407

host-mediated suppression of viral transcription (biological process, GO:0043922)
- LOC102437330: involved in, ISS in interaction with taxon 11676

hyaluronan biosynthetic process (biological process, GO:0030213)
- HAS2: involved in, ISS

hyaluronan catabolic process (biological process, GO:0030214)
- HYAL1: involved in, ISS
- TGFB1: involved in, ISS
- HYAL2: involved in, ISS

hyaluronan metabolic process (biological process, GO:0030212)
- HYAL1: involved in, ISS

in utero embryonic development (biological process, GO:0001701)
- FLCN: involved in, ISS

inflammatory response (biological process, GO:0006954)
- AIF1: involved in, ISS
- LOC102417491: involved in, ISS
- LOC102437330: involved in, ISS
- F2R: involved in, ISS
- HYAL1: involved in, ISS

inflammatory response to antigenic stimulus (biological process, GO:0002437)
- HMGB2: involved in, ISS

innervation (biological process, GO:0060384)
- SULF1: involved in, ISS

intracellular calcium ion homeostasis (biological process, GO:0006874)
- LOC102437330: involved in, ISS

intracellular signal transduction (biological process, GO:0035556)
- FLCN: involved in, ISS
- TGFBR1: involved in, ISS
- PPM1F: involved in, ISS

intrinsic apoptotic signaling pathway (biological process, GO:0097193)
- MLLT11: involved in, ISS

intrinsic apoptotic signaling pathway in response to DNA damage (biological process, GO:0008630)
- FNIP2: involved in, ISS

keratinocyte differentiation (biological process, GO:0030216)
- MED1: involved in, ISS

kidney development (biological process, GO:0001822)
- SULF1: involved in, ISS
- MME: involved in, ISS

lamellipodium assembly (biological process, GO:0030032)
- PTPRO: involved in, ISS

left/right pattern formation (biological process, GO:0060972)
- MEGF8: involved in, ISS (happens during embryo development)

lens development in camera-type eye (biological process, GO:0002088)
- MED1: involved in, ISS

limb joint morphogenesis (biological process, GO:0036022)
- SULF1: involved in, ISS

lipid metabolic process (biological process, GO:0006629)
- APOD: involved in, ISS

lung development (biological process, GO:0030324)
- LOC102417491: involved in, ISS

lung vasculature development (biological process, GO:0060426)
- BMP2: involved in, ISS

lymphocyte chemotaxis (biological process, GO:0048247)
- LOC102437330: involved in, ISS

mRNA stabilization (biological process, GO:0048255)
- VIP (Glucagon / GIP / secretin / VIP family domain-containing protein): involved in, ISS

mRNA transcription by RNA polymerase II (biological process, GO:0042789)
- MED1: involved in, ISS

macrophage chemotaxis (biological process, GO:0048246)
- LOC102437330: involved in, ISS

macrophage differentiation (biological process, GO:0030225)
- VEGFA: involved in, ISS

megakaryocyte development (biological process, GO:0035855)
- MED1: involved in, ISS

mesenchymal cell differentiation (biological process, GO:0048762)
- BMP2: involved in, ISS
- TGFBR1: involved in, ISS

mesenchyme migration (biological process, GO:0090131)
- ACTA2: involved in, ISS
- ACTC1: involved in, ISS
- ACTG2: involved in, ISS

microtubule bundle formation (biological process, GO:0001578)
- GAS2L2: involved in, ISS
- GAS2L1: involved in, ISS

mitotic G1 DNA damage checkpoint signaling (biological process, GO:0031571)
- CCND1: involved in, ISS

monocyte activation (biological process, GO:0042117)
- HYAL2: involved in, ISS

monocyte chemotaxis (biological process, GO:0002548)
- PTPRO: involved in, ISS
- LOC102437330: involved in, ISS

monocyte differentiation (biological process, GO:0030224)
- VEGFA: involved in, ISS

necroptotic process (biological process, GO:0070266)
- MLKL (Protein kinase domain-containing protein): involved in, ISS

necroptotic signaling pathway (biological process, GO:0097527)
- TNF (Tumor necrosis factor): involved in, ISS

negative regulation of DNA-templated transcription (biological process, GO:0045892)
- BMP2: involved in, ISS
- PPM1F: involved in, ISS
- GAS6: involved in, ISS
- TGFB1: involved in, ISS

negative regulation of ERK1 and ERK2 cascade (biological process, GO:0070373)
- FLCN: involved in, ISS

negative regulation of Rho protein signal transduction (biological process, GO:0035024)
- FLCN: involved in, ISS

negative regulation of T cell migration (biological process, GO:2000405)
- APOD: involved in, ISS

negative regulation of TOR signaling (biological process, GO:0032007)
- FLCN: involved in, ISS

negative regulation of activin receptor signaling pathway (biological process, GO:0032926)
- MAGI2: involved in, ISS

negative regulation of angiogenesis (biological process, GO:0016525)
- SULF1: involved in, ISS

negative regulation of apoptotic process (biological process, GO:0043066)
- HPN: involved in, ISS
- VEGFA: involved in, ISS
- MED1: involved in, ISS

negative regulation of biomineral tissue development (biological process, GO:0070168)
- GAS6: involved in, ISS

negative regulation of blood vessel endothelial cell migration (biological process, GO:0043537)
- TGFB1: involved in, ISS

negative regulation of branching involved in ureteric bud morphogenesis (biological process, GO:0090191)
- TACSTD2: involved in, ISS

negative regulation of canonical Wnt signaling pathway (biological process, GO:0090090)
- PTPRO: involved in, ISS

negative regulation of cardiac muscle cell differentiation (biological process, GO:2000726)
- BMP2: involved in, ISS

negative regulation of cell cycle (biological process, GO:0045786)
- BMP2: involved in, ISS
- TGFB1: involved in, ISS

negative regulation of cell growth (biological process, GO:0030308)
- TGFB2: involved in, ISS
- HYAL1: involved in, ISS
- TGFB1: involved in, ISS
- HYAL2: involved in, ISS

negative regulation of cell migration (biological process, GO:0030336)
- MAGI2: involved in, ISS
- LOC102441540: involved in, ISS
- SULF1: involved in, ISS

negative regulation of cell motility (biological process, GO:2000146)
- TACSTD2: involved in, ISS

negative regulation of cell population proliferation (biological process, GO:0008285)
- MAGI2: involved in, ISS
- TGFB2: involved in, ISS
- TGFB3: involved in, ISS
- TGFB1: involved in, ISS

negative regulation of cell proliferation involved in kidney development (biological process, GO:1901723)
- FLCN: involved in, ISS

negative regulation of cell-cell adhesion mediated by cadherin (biological process, GO:2000048)
- TGFB1: involved in, ISS

negative regulation of chondrocyte proliferation (biological process, GO:1902731)
- BMPR1B: involved in, ISS

negative regulation of cytokine production involved in inflammatory response (biological process, GO:1900016)
- APOD: involved in, ISS

negative regulation of dendritic cell apoptotic process (biological process, GO:2000669)
- GAS6: involved in, ISS

negative regulation of endothelial cell apoptotic process (biological process, GO:2000352)
- GAS6: involved in, ISS

negative regulation of endothelial cell proliferation (biological process, GO:0001937)
- SULF1: involved in, ISS

negative regulation of epithelial cell migration (biological process, GO:0010633)
- TACSTD2: involved in, ISS

negative regulation of epithelial cell proliferation (biological process, GO:0050680)
- HPN: involved in, ISS
- TGFB2: involved in, ISS
- TGFB1: involved in, ISS

negative regulation of epithelial to mesenchymal transition (biological process, GO:0010719)
- HPN: involved in, ISS

negative regulation of fat cell differentiation (biological process, GO:0045599)
- TGFB1: involved in, ISS

negative regulation of fibroblast apoptotic process (biological process, GO:2000270)
- GAS6: involved in, ISS

negative regulation of fibroblast growth factor receptor signaling pathway (biological process, GO:0040037)
- SULF1: involved in, ISS

negative regulation of fibroblast migration (biological process, GO:0010764)
- HYAL2: involved in, ISS

negative regulation of focal adhesion assembly (biological process, GO:0051895)
- APOD: involved in, ISS

negative regulation of gene expression (biological process, GO:0010629)
- LOC102437330: involved in, ISS
- TGFB1: involved in, ISS
- HMGB2: involved in, ISS

negative regulation of hyaluronan biosynthetic process (biological process, GO:1900126)
- TGFB1: involved in, ISS

negative regulation of inflammatory response (biological process, GO:0050728)
- TYRO3: involved in, ISS
- PTGIS: involved in, ISS

negative regulation of innate immune response (biological process, GO:0045824)
- TYRO3: involved in, ISS

negative regulation of interleukin-1 production (biological process, GO:0032692)
- GAS6: involved in, ISS

negative regulation of interleukin-6 production (biological process, GO:0032715)
- GAS6: involved in, ISS

negative regulation of keratinocyte proliferation (biological process, GO:0010839)
- MED1: involved in, ISS

negative regulation of lipoprotein lipid oxidation (biological process, GO:0060588)
- APOD: involved in, ISS

negative regulation of macrophage cytokine production (biological process, GO:0010936)
- TGFB2: involved in, ISS
- TGFB3: involved in, ISS
- TGFB1: involved in, ISS

negative regulation of microtubule depolymerization (biological process, GO:0007026)
- GAS2L2: involved in, ISS
- GAS2L1: involved in, ISS

negative regulation of monocyte chemotactic protein-1 production (biological process, GO:0071638)
- APOD: involved in, ISS

negative regulation of myoblast differentiation (biological process, GO:0045662)
- TGFB1: involved in, ISS

negative regulation of neuron apoptotic process (biological process, GO:0043524)
- TYRO3: involved in, ISS
- PPARGC1A: involved in, ISS

negative regulation of neuron differentiation (biological process, GO:0045665)
- MED1: involved in, ISS

negative regulation of neuron projection development (biological process, GO:0010977)
- LOC102441540: involved in, ISS

negative regulation of nitric oxide biosynthetic process (biological process, GO:0045019)
- PTGIS: involved in, ISS

negative regulation of oligodendrocyte apoptotic process (biological process, GO:1900142)
- GAS6: involved in, ISS

negative regulation of osteoclast differentiation (biological process, GO:0045671)
- LOC102437330: involved in, ISS

negative regulation of phosphatidylinositol 3-kinase/protein kinase B signal transduction (biological process, GO:0051898)
- FLCN: involved in, ISS
- MAGI2: involved in, ISS
- HYAL2: involved in, ISS

negative regulation of platelet-derived growth factor receptor signaling pathway (biological process, GO:0010642)
- APOD: involved in, ISS

negative regulation of prostatic bud formation (biological process, GO:0060686)
- SULF1: involved in, ISS

negative regulation of protein import into nucleus (biological process, GO:0042308)
- APOD: involved in, ISS

negative regulation of renal albumin absorption (biological process, GO:2000533)
- GAS6: involved in, ISS

negative regulation of renin secretion into blood stream (biological process, GO:1900134)
- F2R: involved in, ISS

negative regulation of ruffle assembly (biological process, GO:1900028)
- TACSTD2: involved in, ISS

negative regulation of skeletal muscle tissue development (biological process, GO:0048642)
- TGFB1: involved in, ISS

negative regulation of smooth muscle cell proliferation (biological process, GO:0048662)
- APOD: involved in, ISS

negative regulation of smooth muscle cell-matrix adhesion (biological process, GO:2000098)
- APOD: involved in, ISS

negative regulation of stress fiber assembly (biological process, GO:0051497)
- TACSTD2: involved in, ISS

negative regulation of substrate adhesion-dependent cell spreading (biological process, GO:1900025)
- TACSTD2: involved in, ISS

negative regulation of synapse maturation (biological process, GO:2000297)
- ARHGEF15: involved in, ISS

negative regulation of toll-like receptor signaling pathway (biological process, GO:0034122)
- TYRO3: involved in, ISS

negative regulation of transcription by RNA polymerase II (biological process, GO:0000122)
- FLCN: involved in, ISS
- BMP2: acts upstream of, ISS
- MED1: involved in, ISS
- FNIP1 (UDENN FNIP1/2-type domain-containing protein): involved in, ISS
